Organism: Homo sapiens
Source: Harmonizome dataset GO Biological Process Annotations 2025
Set type: biological process
Association: gene-biological process associations from curated gene annotations
Measurement: association by literature curation

Genes (9):
- TBX1 (T-box transcription factor 1)
- SKI (SKI proto-oncogene)
- NIPBL (NIPBL cohesin loading factor)
- STRA6 (signaling receptor and transporter of retinol STRA6)
- GLI3 (GLI family zinc finger 3)
- COL5A1 (collagen type V alpha 1 chain)
- COL5A2 (collagen type V alpha 2 chain)
- WDPCP (WD repeat containing planar cell polarity effector)
- INTU (inturned planar cell polarity protein)

Set: sensory organ morphogenesis
Morphogenesis of a sensory organ. A sensory organ is defined as a tissue or set of tissues that work together to receive and transmit signals from external or internal stimuli. Morphogenesis is the process in which anatomical structures are generated and organized. Organs are commonly observed as visibly distinct structures, but may also exist as loosely associated clusters of cells that work together to perform a specific function or functions. (Gene Ontology, GO_0090596)
Link: http://amigo.geneontology.org/amigo/term/GO:0090596
